branched-chain amino acid transport
Sus scrofa, Gene Ontology annotations

The directed movement of branched-chain amino acids into, out of or within a cell, or between cells, by means of some agent such as a transporter or pore. Branched-chain amino acids are amino acids with a branched carbon skeleton without rings.

Identifier: GO:0015803
Synonyms: branched-chain aliphatic amino acid transport; branched-chain amino-acid anion transport
Parent terms: is a carboxylic acid transport; is a nitrogen compound transport
Child terms with annotated genes: isoleucine transport (1); L-leucine transport (6); valine transport (2)
Aspect: biological process
Evidence codes: IEA electronic annotation

Genes annotated directly (3):
- SLC25A44 (solute carrier family 25 member 44): involved in, IEA
- SLC38A9 (solute carrier family 38 member 9): involved in, IEA
- SLC6A14 (solute carrier family 6 member 14): involved in, IEA

Further genes annotated to more specific terms (6):
LLGL2, SLC43A1, SLC6A15, SLC6A17, SLC7A4, SLC7A8
